microRNA set: positive regulation of endothelial cell migration (GO:0010595)
Species: Mus musculus
Database: miEAA, GO Annotations indirect mature

microRNAs (123):
- mmu-let-7b-5p
- mmu-let-7e-5p
- mmu-miR-101a-3p
- mmu-miR-101b-3p
- mmu-miR-106a-5p
- mmu-miR-106b-5p
- mmu-miR-107-3p
- mmu-miR-1192
- mmu-miR-124-3p
- mmu-miR-124-5p
- mmu-miR-126a-3p
- mmu-miR-126a-5p
- mmu-miR-127-3p
- mmu-miR-128-3p
- mmu-miR-129-1-3p
- mmu-miR-129-2-3p
- mmu-miR-129-5p
- mmu-miR-136-5p
- mmu-miR-144-3p
- mmu-miR-146a-5p
- mmu-miR-148a-3p
- mmu-miR-148b-3p
- mmu-miR-149-5p
- mmu-miR-150-5p
- mmu-miR-152-3p
- mmu-miR-155-5p
- mmu-miR-15a-5p
- mmu-miR-16-5p
- mmu-miR-17-3p
- mmu-miR-17-5p
- mmu-miR-181a-5p
- mmu-miR-182-5p
- mmu-miR-1894-5p
- mmu-miR-1896
- mmu-miR-1897-5p
- mmu-miR-1933-3p
- mmu-miR-1960
- mmu-miR-199a-3p
- mmu-miR-199a-5p
- mmu-miR-19b-3p
- mmu-miR-1a-3p
- mmu-miR-200a-3p
- mmu-miR-20a-5p
- mmu-miR-20b-5p
- mmu-miR-210-3p
- mmu-miR-214-3p
- mmu-miR-222-3p
- mmu-miR-223-3p
- mmu-miR-24-3p
- mmu-miR-26a-5p
- mmu-miR-27a-5p
- mmu-miR-297a-5p
- mmu-miR-297b-3p
- mmu-miR-297b-5p
- mmu-miR-297c-5p
- mmu-miR-29a-3p
- mmu-miR-29b-1-5p
- mmu-miR-29b-3p
- mmu-miR-29c-3p
- mmu-miR-301b-3p
- mmu-miR-3065-5p
- mmu-miR-3071-5p
- mmu-miR-3086-3p
- mmu-miR-3097-3p
- mmu-miR-31-5p
- mmu-miR-3102-3p
- mmu-miR-324-3p
- mmu-miR-326-3p
- mmu-miR-329-3p
- mmu-miR-335-3p
- mmu-miR-338-5p
- mmu-miR-340-5p
- mmu-miR-342-3p
- mmu-miR-342-5p
- mmu-miR-344f-5p
- mmu-miR-3473c
- mmu-miR-34a-5p
- mmu-miR-34b-5p
- mmu-miR-362-3p
- mmu-miR-362-5p
- mmu-miR-370-3p
- mmu-miR-381-3p
- mmu-miR-384-3p
- mmu-miR-425-5p
- mmu-miR-434-3p
- mmu-miR-448-3p
- mmu-miR-455-5p
- mmu-miR-466a-3p
- mmu-miR-466d-3p
- mmu-miR-466e-3p
- mmu-miR-466f-3p
- mmu-miR-466i-3p
- mmu-miR-466n-3p
- mmu-miR-466q
- mmu-miR-467g
- mmu-miR-495-3p
- mmu-miR-499-5p
- mmu-miR-5101
- mmu-miR-511-3p
- mmu-miR-5119
- mmu-miR-5126
- mmu-miR-539-3p
- mmu-miR-541-5p
- mmu-miR-582-3p
- mmu-miR-582-5p
- mmu-miR-590-3p
- mmu-miR-669f-3p
- mmu-miR-669h-3p
- mmu-miR-669i
- mmu-miR-669j
- mmu-miR-669k-3p
- mmu-miR-669m-3p
- mmu-miR-675-3p
- mmu-miR-677-5p
- mmu-miR-692
- mmu-miR-693-3p
- mmu-miR-709
- mmu-miR-717
- mmu-miR-741-3p
- mmu-miR-758-3p
- mmu-miR-7b-5p
- mmu-miR-9-5p
- mmu-miR-93-5p
